Organism: Homo sapiens
Source: Gene Ontology annotations
Aspect: cellular component
Evidence codes: IDA direct assay; IPI physical interaction

Genes annotated directly (2):
- GMPPA: part of, IDA PMID:33986552; IPI PMID:33986552
- GMPPB: part of, IDA PMID:33986552; IPI PMID:33986552

GO term: GDP-mannose pyrophosphorylase complex
A protein complex capable of catalyzing the reaction of GTP and mannose-1-phosphate to form GDP-mannose. The complex is a homodimer in most bacteria and a heterodimer in most eukaryotes. In humans, it is composed of a catalytic beta subunit (GMPPB) and a regulatory alpha subunit (GMPPA).
Identifier: GO:0120508
Synonyms: GMPPA-GMPPB complex
Parent terms: is a transferase complex, transferring phosphorus-containing groups
